Organism: Homo sapiens
Source: Harmonizome dataset HMDB Metabolites of Enzymes
Set type: metabolite
Association: protein-metabolite associations by manual literature curation
Measurement: association by literature curation

Genes (34):
LIPG, MGLL, DGAT1, MOGAT3, CPT2, MOGAT2, CPT1B, LIPA, APOA1, APOE, LIPC, PNLIP, PNPLA3, LIPE, SLC27A1, APOA5, DGAT2, APOB, PNLIPRP1, PNPLA4, PLB1, CPT1A, P4HB, MOGAT1, CETP,
APOA4, LPL, CD36, APOC3, LIPF, PNLIPRP2, CEL, CES1, MTTP

Gene set: TG(20:3n6/20:4(5Z,8Z,11Z,14Z)/18:3(9Z,12Z,15Z))
Link: http://www.hmdb.ca/metabolites/HMDB53886
